# SOX13 (SRY-box transcription factor 13)

Organism: Homo sapiens
Source: ChEA3 tissue library, adipose
Content: genes co-expressed with the factor in samples of this tissue

Co-expressed genes (300):
TNS2, USHBP1, ADCY4, PRKD2, TCF7L1, ROBO4, PKN3, MCF2L, RERE, ADGRG1, ITGB4, POU6F1, HSPA12B, MLLT6, ATN1, RAPGEF3, MBD6, MYO15B, LENG8, PNPLA7, GIGYF1, DOCK6, SCARF1, HECTD3, LIMS2,
NOTCH4, CBFA2T3, PDE2A, AC255361.1, NEIL1, ADAM15, PLCG1, TIE1, ALS2CL, MAP3K11, DGKZ, SH2D3C, ZMIZ2, DCHS1, PHLDB1, LGI4, TRIP10, ARHGEF1, PDE4A, ARHGAP33, ARAP3, TDRD10, EML3, BCAM, TAF1C,
RASIP1, MAP3K6, STARD8, KANK3, REM1, EGFL7, TBC1D17, ITPKB, DAB2IP, MYH14, PPP1R13B, TAOK2, PLVAP, VIPR1, CDH5, MLXIP, FGD5, CCM2L, SHANK3, FAM229A, ARHGEF15, TINAGL1, MYO1C, HIP1R, EXD3,
NBEAL2, RANBP10, NRBP2, TMEM255B, ESAM, MMRN2, CRIP2, TSC2, FHIP2B, SCN4A, TMEM198B, JMJD7-PLA2G4B, MAN2C1, TTLL3, MTMR9LP, EGFL8, ARHGAP27, PER1, TMC6, MYO7B, SH2B1, CAMTA2, PCDH1, TNFRSF14, PILRB,
CTIF, CASC3, ZBTB46, TRARG1, PITPNM2, TRIM8, SIN3B, ZNF276, SFSWAP, POLM, WASH6P, RBPMS, PHF2, TPO, MED12, TNFRSF1B, INO80E, ANXA11, PLEKHA7, CLK2, CCDC88C, SYVN1, RAPGEFL1, DENND4B, WASF2,
NXF1, NPIPB5, FMNL3, INF2, PTPN18, GABBR1, JAG2, CPLX1, ENGASE, CTDSP1, NOTCH3, GDPD5, NPIPB3, NSUN5P1, KIF26A, ANO1, RAPGEF1, CBX7, SNRNP70, FES, IFFO1, FAM193B, PLEKHG5, PCDH12, RGS6,
RHPN1, PML, ECE1, ZSCAN18, CD34, SRRM2, CIRBP, HSPB6, RGL2, PLIN1, EEPD1, SCARB1, HYAL2, BAZ2A, EPAS1, INPP5E, JUP, HOOK2, GSE1, TBCD, FBRSL1, GJA4, ATOH8, MZF1, CROCC,
ULK1, ANKS1A, CRTC3, SIPA1, RGS11, TNFSF12, RALGDS, SUN2, ECHDC2, NPIPA1, PRELP, CALCOCO1, DMAP1, SMARCC2, TTLL10, MED15, CHRD, GIT1, PLA2G6, ARHGAP4, BTNL9, MAP7D1, MAP4K2, ANO8, CLASRP,
SPNS2, CPNE2, PDGFB, MAN2A2, PARP6, GALNT16, PNPLA2, SAXO4, NPEPL1, SETD1B, LHX6, LIPE, ZNF76, GATA2, HSF4, MLXIPL, IKBKB, HID1, PPP1R3E, LMBR1L, NPR1, FRMD1, NHERF2, LAMA5, ASPNAT,
EHD2, PHYKPL, DIPK2B, PLA2G4B, SAFB2, CRTC2, ABTB1, PALD1, SEC31B, KMT2B, MAPK8IP3, CASKIN2, DNM2, AVPR2, TUBGCP6, VSIR, VWF, DAAM2, PACS2, HDAC6, KAT2A, EFCC1, CDH24, MUM1, A2M,
ARRDC2, SLC12A7, CPSF7, ZFYVE21, TFEB, GPRC5B, GGA3, SH3GLB2, SEPTIN4, NEURL1B, CDK11A, SOD3, TMEM63A, DYSF, TMEM74B, ARHGAP17, PDE9A, DCST2, LY6G5B, PTPRF, RADIL, DCAF5, KIAA1217, ZNF316, WBP2,
CD81, TSPAN18, TNK2, LRP5, UNK, RP11-793H13.10, MAU2, KLHDC4, HSPG2, CDC42BPB, TLE5, DCAF15, CIZ1, HDAC7, ZFP36L2, TUT1, PIK3C2B, SORBS3, RXRA, TCHP, GDPD3, ARHGEF7, KIF17, LYL1, FGFR1
